Organism: Mus musculus
Source: Alliance of Genome Resources disease annotations
Evidence codes: IEA electronic annotation

Associated genes (2):
- Stat5b (signal transducer and activator of transcription 5B): implicated via orthology, IEA based on STAT5B (Hsa)
- Trp53 (transformation related protein 53): implicated via orthology, IEA based on tp53 (Dre)

Disease: aggressive NK-cell leukemia
A leukemia that is characterized by the systemic proliferation of NK cells closely associated with Epstein-Barr virus and that is located in the peripheral blood, bone marrow, liver, and spleen.
Identifier: DOID:1035
Synonyms: aggressive NK-cell leukaemia; large granular lymphocyte leukemia, NK-cell type; natural killer cell leukaemia; natural killer cell leukemia
Parent terms: is a cell type cancer; is a lymphoid leukemia; is a leukocyte disease
